Organism: Homo sapiens
Source: Harmonizome dataset GO Biological Process Annotations 2025
Set type: biological process
Association: gene-biological process associations from curated gene annotations
Measurement: association by literature curation

Genes (32):
- IST1 (IST1 factor associated with ESCRT-III)
- CHMP1B (charged multivesicular body protein 1B)
- HGS (hepatocyte growth factor-regulated tyrosine kinase substrate)
- VPS36 (vacuolar protein sorting 36 homolog)
- VPS28 (VPS28 subunit of ESCRT-I)
- MVB12B (multivesicular body subunit 12B)
- STAM2 (signal transducing adaptor molecule 2)
- CHMP7 (charged multivesicular body protein 7)
- VTA1 (vesicle trafficking 1)
- CHMP2B (charged multivesicular body protein 2B)
- VPS37C (VPS37C subunit of ESCRT-I)
- VPS37D (VPS37D subunit of ESCRT-I)
- RNF103-CHMP3 (RNF103-CHMP3 readthrough)
- UBAP1 (ubiquitin associated protein 1)
- PDCD6IP (programmed cell death 6 interacting protein)
- CHMP4C (charged multivesicular body protein 4C)
- VPS4A (vacuolar protein sorting 4 homolog A)
- MVB12A (multivesicular body subunit 12A)
- VPS25 (vacuolar protein sorting 25 homolog)
- SNF8 (SNF8 subunit of ESCRT-II)
- RAB11A (RAB11A, member RAS oncogene family)
- CHMP4B (charged multivesicular body protein 4B)
- STAM (signal transducing adaptor molecule)
- TSG101 (tumor susceptibility 101)
- VPS37B (VPS37B subunit of ESCRT-I)
- VPS37A (VPS37A subunit of ESCRT-I)
- CHMP2A (charged multivesicular body protein 2A)
- CHMP5 (charged multivesicular body protein 5)
- CHMP6 (charged multivesicular body protein 6)
- CHMP1A (charged multivesicular body protein 1A)
- RAB27A (RAB27A, member RAS oncogene family)
- VPS4B (vacuolar protein sorting 4 homolog B)

Gene set: multivesicular body organization
A process that is carried out at the cellular level which results in the assembly, arrangement of constituent parts, or disassembly of a multivesicular body. A multivesicular body is a type of late endosome in which regions of the limiting endosomal membrane invaginate to form internal vesicles; membrane proteins that enter the internal vesicles are sequestered from the cytoplasm. (Gene Ontology, GO_0036257)
Link: http://amigo.geneontology.org/amigo/term/GO:0036257
